Organism: Homo sapiens
Source: DISEASES (Jensen lab), knowledge channel; confidence from 1 to 5

Genes annotated directly (3):
- COL2A1 (collagen type II alpha 1 chain): confidence 5, MedlinePlus
- TRAPPC2 (trafficking protein particle complex subunit 2): confidence 5, MedlinePlus
- CHST3 (carbohydrate sulfotransferase 3): confidence 5, MedlinePlus

Term: spondyloepiphyseal dysplasia
An osteochondrodysplasia characterized by skeletal dysplasia mainly involving the spine and proximal epiphyses resulting in shortening of the trunk and limbs.
Identifier: DOID:0112280
Synonyms: SED
Parent terms: is a osteochondrodysplasia
Child terms with annotated genes: spondyloepiphyseal dysplasia with congenital joint dislocations (1); spondyloepiphyseal dysplasia tarda (1); spondyloepiphyseal dysplasia congenita (1)
